Organism: Homo sapiens
Source: miEAA, miRTarBase mature

microRNAs (19):
- hsa-miR-1343-3p
- hsa-miR-4531
- hsa-miR-376c-3p
- hsa-miR-3938
- hsa-miR-432-5p
- hsa-miR-4516
- hsa-miR-3690
- hsa-miR-5703
- hsa-miR-4434
- hsa-miR-216b-5p
- hsa-miR-493-3p
- hsa-miR-6783-3p
- hsa-miR-6731-3p
- hsa-miR-376a-3p
- hsa-miR-26a-1-3p
- hsa-miR-4254
- hsa-miR-26a-2-3p
- hsa-miR-3675-3p
- hsa-miR-24-3p

microRNA set: PRKCH
